Cockayne syndrome A
Xenopus laevis, Alliance of Genome Resources disease annotations

A Cockayne syndrome that has material basis in homozygous or compound heterozygous mutation in the gene encoding the group 8 excision repair cross-complementing protein on chromosome 5q11.

Identifier: DOID:0080907
Synonyms: Cockayne syndrome, classical; Cockayne syndrome type 1; Cockayne syndrome type A; CSA; group A Cockayne syndrome; Type I Cockayne Syndrome
Parent terms: is a Cockayne syndrome
Evidence codes: IEA electronic annotation

Associated genes (1):
- ercc8.S (excision repair cross-complementation group 8 S homeolog): implicated via orthology, IEA based on ERCC8 (Hsa)
